Organism: Mus musculus
Source: CellMarker 2.0
Tissue: Fetal kidney
Condition: normal

Marker genes (7):
- Col1a1 (collagen, type I, alpha 1): experiment (PMID 30789893)
- Col3a1 (collagen, type III, alpha 1): experiment (PMID 30789893)
- Dcn (decorin): experiment (PMID 30789893)
- Des (desmin): experiment (PMID 30789893)
- Fgf7 (fibroblast growth factor 7): experiment (PMID 30789893)
- Lef1 (lymphoid enhancer binding factor 1): experiment (PMID 30789893)
- Serpine2 (serine (or cysteine) peptidase inhibitor, clade E, member 2): experiment (PMID 30789893)

Cell type: Interstitial cell, Fetal kidney
Cell Ontology: CL:0000178
Papers: Single-cell transcriptomics reveals gene expression dynamics of human fetal kidney development. PLoS biology 2019 (PMID 30789893)
